# PMC6733950-41598 2019 49548 MOESM7 ESM.xlsx-lncrna Deg Gtf Closest Genes fd-HIVEP2 HIVEP2

Organism: Homo sapiens
Source: Enrichr library Rummagene transcription factors
Set type: gene sets mined from supplementary tables of open-access papers
Resource: https://rummagene.com/

Genes (43):
- AGMAT (agmatinase (putative))
- BAMBI (BMP and activin membrane bound inhibitor)
- CAMK1G (calcium/calmodulin dependent protein kinase IG)
- CCNG1 (cyclin G1)
- DEPP1 (DEPP autophagy regulator 1)
- ELF5 (E74 like ETS transcription factor 5)
- FAM174A (family with sequence similarity 174 member A)
- FOSL1 (FOS like 1, AP-1 transcription factor subunit)
- GGACT (gamma-glutamylamine cyclotransferase)
- INMT (indolethylamine N-methyltransferase)
- IPO13 (importin 13)
- IRS1 (insulin receptor substrate 1)
- KIF1B (kinesin family member 1B)
- LCLAT1 (lysocardiolipin acyltransferase 1)
- LMCD1 (LIM and cysteine rich domains 1)
- LRRC39 (leucine rich repeat containing 39)
- MAP3K2 (mitogen-activated protein kinase kinase kinase 2)
- NCF2 (neutrophil cytosolic factor 2)
- NEURL1 (neuralized E3 ubiquitin protein ligase 1)
- NNAT (neuronatin)
- NR4A3 (nuclear receptor subfamily 4 group A member 3)
- NTN4 (netrin 4)
- PDZD9 (PDZ domain containing 9)
- PGAM2 (phosphoglycerate mutase 2)
- PGM1 (phosphoglucomutase 1)
- REEP1 (receptor accessory protein 1)
- RNF157 (ring finger protein 157)
- SELENOI (selenoprotein I)
- SIX4 (SIX homeobox 4)
- SLN (sarcolipin)
- SRF (serum response factor)
- STAC3 (SH3 and cysteine rich domain 3)
- STMN2 (stathmin 2)
- STRIP2 (striatin interacting protein 2)
- SYNC (syncoilin, intermediate filament protein)
- TEX2 (testis expressed 2)
- TLE4 (TLE family member 4, transcriptional corepressor)
- TPK1 (thiamin pyrophosphokinase 1)
- TRIM72 (tripartite motif containing 72)
- TTC9 (tetratricopeptide repeat domain 9)
- VDR (vitamin D receptor)
- VLDLR (very low density lipoprotein receptor)
- WWP1 (WW domain containing E3 ubiquitin protein ligase 1)

Study: PMC6733950
